Phenotype: pectoral fin
Organism: Danio rerio
Source: ZFIN single-gene phenotypes, by affected structure or process
Aspect: zebrafish anatomy
Paired fin that is located in the thoracic region of the body.
Identifier: ZFA:0001161
Synonyms: forefin; pectoral fins
Parent terms: is a paired fin
Child terms with annotated genes: pectoral fin musculature (8); pectoral fin skeleton (59); mesenchyme pectoral fin (3); pectoral fin vasculature (3); pectoral fin fold (11); pectoral fin nerve (2); pectoral fin breeding tubercle (1)

Genes whose perturbation gives this phenotype (219):
- shha: (decreased length) shha<tq252/tq252> ZDB-PUB-970210-21; (variability of size) shha<tq252/tq252> ZDB-PUB-970210-21; (decreased size) shha<tq252/tq252> ZDB-PUB-970210-21; 8 more
- bcl2l16: (morphology) WT + MO1-bcl2l16 + MO4-tp53 ZDB-PUB-130903-36
- pi4kaa: (aplastic) WT + MO1-pi4kaa ZDB-PUB-091120-17
- tbx5a: (physical object quality) tbx5a<m21/m21> ZDB-PUB-090407-19; (aplastic) WT + MO2-tbx5a ZDB-PUB-090407-19; (truncated) tbx5a<tpl58Gt/+> ZDB-PUB-180624-8; 26 more
- atp6v1b2b: (decreased size) AB + MO1-atp6v1b2 ZDB-PUB-190702-1
- sec23a (Sec23 homolog A, coat complex II component): (decreased length) sec23a<m299/m299> (AB) ZDB-PUB-970210-31; (quality) sec23a<m299/m299> (AB) ZDB-PUB-060503-2
- sufu: (increased size) sufu<tm146d/tm146d> ZDB-PUB-970210-21; (undulate) sufu<tm146d/tm146d> ZDB-PUB-970210-21; (folded) sufu<tm146d/tm146d> ZDB-PUB-970210-21
- unm_tv42b: (decreased length) unm_tv42b<tv42b/tv42b> ZDB-PUB-970210-30
- dhx15: (deformed) dhx15<hg92/hg92> ZDB-PUB-191108-19; (deformed) dhx15<hg93/hg93> ZDB-PUB-191108-19
- ahr2: (morphology) ahr2<uab147/uab147> (AB) ZDB-PUB-190326-12
- sh3pxd2b: (inflexible) sh3pxd2b<zf3422/zf3422> (AB) ZDB-PUB-201126-3
- edar: (absent) edar<te370f/te370f> ZDB-PUB-970210-21
- sph: (quality) sph<cm24> ZDB-PUB-060503-2
- pmm2: (kinked) WT + MO2-pmm2 ZDB-PUB-120909-7
- gsk3ba (glycogen synthase kinase 3 beta, genome duplicate a): (decreased size) AB + MO1-gsk3ba ZDB-PUB-070813-14
- fgf16: (decreased size) TL + MO3-fgf16 + MO4-tp53 ZDB-PUB-141022-4; (absent) WT + MO2-fgf16 ZDB-PUB-060710-6; (absent) WT + MO1-fgf16 ZDB-PUB-060710-6; 3 more
- bmp7a: (mislocalised) bmp7a<ty68a/ty68a> ZDB-PUB-970210-7
- gle1: (decreased size) gle1<hi4161aTg/hi4161aTg> ZDB-PUB-120227-8
- unm_tl17a: (decreased length) unm_tl17a<tl17a/tl17a> ZDB-PUB-970210-29
- kcnk5b: (increased length) kcnk5b<ty86d/+> ZDB-PUB-970210-21
- szl: (decreased size) szl<tm305/tm305> ZDB-PUB-970210-21
- sec24d: (kinked) sec24d<m137/m137> (AB) ZDB-PUB-970210-31; (quality) sec24d<m421> (AB) ZDB-PUB-060503-2; (degenerate) sec24d<m137/m137> (AB) ZDB-PUB-970210-31; 19 more
- dhrs9: (absent) WT + MO1-dhrs9 ZDB-PUB-050623-9; (absent) WT + MO2-dhrs9 ZDB-PUB-050623-9
- ccdc40: (quality) ccdc40<m505> (AB) ZDB-PUB-060503-2
- smad1: (cellular quality) pt510Tg + MO1-smad1 ZDB-PUB-110316-14
- mif: (malformed) WT + MO3-mif ZDB-PUB-071219-3
- dll4: (blood vasculature increased amount) dll4<j16e1/j16e1>; y1Tg ZDB-PUB-070210-29
- rerea: (malformed) rerea<tb210/tb210> (AB/TL) ZDB-PUB-221229-4; (decreased size) rerea<tw220c/tw220c> ZDB-PUB-970210-29; (morphology) rerea<tb210/tb210> ZDB-PUB-070629-17; 1 more
- irx1a: (decreased length) WT + MO1-irx1a ZDB-PUB-041022-7; (stubby) WT + MO1-irx1a ZDB-PUB-041022-7
- met: (abductor muscle decreased amount) met<umu7/umu7>; i135Tg ZDB-PUB-190711-9; (adductor muscle decreased amount) met<umu7/umu7>; i135Tg ZDB-PUB-190711-9; (exserted) met<s908/s908>; jh1Tg ZDB-PUB-130729-3; 7 more
- hspa8: (decreased size) hspa8<ouc9/+>; hspa8<ouc8/ouc8>; hspa8<ouc7/+> ZDB-PUB-221018-40; (decreased size) hspa8<ouc9/ouc9> ZDB-PUB-221018-40; (decreased size) hspa8<ouc9/ouc9>; hspa8<ouc7/ouc7> ZDB-PUB-221018-40; 1 more
- hmcn1: (edematous) hmcn1<te335/te335> ZDB-PUB-970210-21; (has fewer parts of type lepidotrichium) hmcn1<tm51/tm51> ZDB-PUB-970210-21; (edematous) hmcn1<tr3/tr3> ZDB-PUB-970210-21; 66 more
- bmp1a: (undulate) bmp1a<tp34/tp34> ZDB-PUB-970210-21; (quality) bmp1a<ty69> ZDB-PUB-060503-2; (quality) bmp1a<tz252> ZDB-PUB-060503-2; 18 more
- pdha1a: (absent) TU + MO1-pdha1a ZDB-PUB-170412-6
- unm_t31489: (decreased size) unm_t31489<t31489> (TU) ZDB-PUB-060606-1
- mib1: (actin filament mislocalised) mib1<m178/m178> ZDB-PUB-130712-18; (actin filament mislocalised) mib1<ta52b/ta52b> ZDB-PUB-130712-18; (myofibril disheveled) mib1<ta52b/ta52b> ZDB-PUB-130712-18; 1 more
- let: (quality) let<m639> (AB) ZDB-PUB-060503-2
- wls: (decreased amount) wls<c186/c186>; ia4Tg ZDB-PUB-150628-4; (decreased size) wls<c186/c186> (AB) ZDB-PUB-150628-4; (morphology) wls<c186/c186> (AB) ZDB-PUB-150628-4
- unm_to119e: (quality) unm_to119e<to119e> ZDB-PUB-060503-2; (decreased length) unm_to119e<to119e/to119e> ZDB-PUB-970210-30
- nomo: (decreased amount) nomo<zf3106/zf3106> ZDB-PUB-181213-5
- frem1a: (quality) frem1a<tq266c> ZDB-PUB-060503-2; (quality) frem1a<tp66> ZDB-PUB-060503-2; (quality) frem1a<tr240> ZDB-PUB-060503-2; 31 more
- b4galt7: (deformed) b4galt7<cmg47/cmg47> (AB) ZDB-PUB-191223-18; (deformed) AB + MO1-b4galt7 ZDB-PUB-191223-18; (deformed) AB + MO2-b4galt7 ZDB-PUB-191223-18; 1 more
- ric1: (kinked) ric1<m641/m641> (AB) ZDB-PUB-970210-31; (kinked) ric1<m641/m641> (AB) ZDB-PUB-200115-5; (kinked) ric1<m715/m715> (AB) ZDB-PUB-200115-5; 16 more
- polr1a: (decreased size) polr1a<hi3639Tg/hi3639Tg> ZDB-PUB-150429-13; (decreased size) polr1a<hi3639Tg/hi3639Tg> ZDB-PUB-180512-7
- ccn2a: (aplastic) WT + MO2-ccn2a ZDB-PUB-060906-26; (aplastic) WT + MO1-ccn2a ZDB-PUB-060906-26
- aldh1a2: (absent) WT + MO5-aldh1a2 ZDB-PUB-101018-3; (aplastic) aldh1a2<um22/um22> ZDB-PUB-091221-16; (aplastic) aldh1a2<i26/i26> ZDB-PUB-081022-38; 7 more
- sparc: (kinked) AB + MO2-sparc ZDB-PUB-080429-7; (kinked) AB + MO3-sparc ZDB-PUB-080429-7; (decreased size) AB + MO3-sparc ZDB-PUB-080429-7; 1 more
- cyp26c1: (decreased size) AB/TL + MO4-cyp26c1 ZDB-PUB-161120-4; (decreased amount) AB/TL + MO4-cyp26c1 ZDB-PUB-161120-4
- si:ch211-185a18.2: (bilateral symmetry) si:ch211-185a18.2<i264/+>; si:ch211-185a18.2<i265>; si:ch211-185a18.2<i262/+> ZDB-PUB-111114-3
- rnf2: (absent) rnf2<ibl31/ibl31> (TL) ZDB-PUB-190315-4; (lacks all parts of type scapulocoracoid) rnf2<ibl30/ibl30> ZDB-PUB-130927-13; (lacks all parts of type mesocoracoid cartilage) rnf2<ibl30/ibl30> ZDB-PUB-130927-13; 8 more
- mir27a: (malformed) AB + MO2-mir27a ZDB-PUB-170621-12; (decreased size) AB + MO2-mir27a ZDB-PUB-170621-12; (cartilage development decreased process quality) AB + MO2-mir27a ZDB-PUB-170621-12
- gpatch3: (malformed) TU + MO2-gpatch3 ZDB-PUB-170412-5; (malformed) TU + MO3-gpatch3 ZDB-PUB-170412-5; (malformed) TU + MO1-gpatch3 ZDB-PUB-170412-5
- ful: (quality) ful<m133/m133> (AB) ZDB-PUB-060503-2
- unm_to219: (decreased size) unm_to219<to219/to219> ZDB-PUB-970210-21
- sox9a: (decreased length) sox9a<tw37/tw37> ZDB-PUB-970210-21; (decreased size) sox9a<tw37/tw37> ZDB-PUB-970210-21; (decreased length) sox9a<tw37/tw37> ZDB-PUB-970210-30
- prdm1a: (truncated) prdm1a<tp39> ZDB-PUB-060906-22; (posterior side decreased amount) prdm1a<m805/m805> ZDB-PUB-230422-50; (rough) prdm1a<tp39/tp39> ZDB-PUB-970210-21
- mpc1: (absent) TU + MO1-mpc1 ZDB-PUB-170412-6
- trim33: (rough) trim33<tc239b/tc239b> ZDB-PUB-970210-21; (rough) trim33<ty57/ty57> ZDB-PUB-970210-21; (rough) trim33<tz276/tz276> ZDB-PUB-970210-21; 5 more
- unm_m180: (quality) unm_m180<m180> (AB) ZDB-PUB-060503-2
- kno: (quality) kno<cm17> ZDB-PUB-060503-2
- pes1: (morphology) pes<vu166/vu166>; vu12Tg ZDB-PUB-120306-13; (morphology) pes<vu166/+>; pes<hi2Tg/+>; vu12Tg ZDB-PUB-120306-13
- lpin1a: (decreased amount) AB + MO2-lpin1a ZDB-PUB-210120-2
- nbl1: (quality) dan<m325> (AB) ZDB-PUB-060503-2
- unm_t30508: (increased thickness) unm_t30508<t30508> (TU) ZDB-PUB-060606-1
- nedd8: (female organism increased amount) nedd8<ihb1227/ihb1227> ZDB-PUB-201002-170
- unm_m719: (quality) unm_m719<m719> (AB) ZDB-PUB-060503-2
- arl6ip1: (morphology) AB + MO2-arl6ip1 ZDB-PUB-090105-14; (absent) AB + MO1-arl6ip1 + MO4-tp53 ZDB-PUB-120326-14; (morphology) AB + MO1-arl6ip1 ZDB-PUB-090105-14; 2 more
- ext2: (absent) ext2<tw25e/tw25e> ZDB-PUB-000118-15; (absent) ext2<to79c/to79c> ZDB-PUB-970210-29; (absent) ext2<to273b/to273b> ZDB-PUB-970210-29; 18 more
- rspo2: (decreased size) rspo2<js201/js201> ZDB-PUB-141203-53; (absent) rspo2<js201/js201> ZDB-PUB-141203-53
- shox: (chondrocyte decreased amount) AB/TL + MO2-shox ZDB-PUB-161120-4; (decreased size) AB/TL + MO3-shox ZDB-PUB-161120-4; (decreased size) AB/TL + MO2-shox ZDB-PUB-161120-4
- apc: (ruffled) apc<hu745/hu745> ZDB-PUB-120529-34; (decreased length) apc<hu745/hu745> ZDB-PUB-120529-34; (absent) apc<hu745/hu745> ZDB-PUB-101004-15
- unm_m361: (quality) unm_m361<m361> (AB) ZDB-PUB-060503-2
- plcb3: (quality) plcb3<tg203e/tg203e> ZDB-PUB-060503-2; (decreased size) plcb3<th210/th210> ZDB-PUB-970210-21; (decreased size) plcb3<tg203e/tg203e> ZDB-PUB-970210-21
- unm_m572: (quality) unm_m572<m572> (AB) ZDB-PUB-060503-2
- med12 (mediator complex subunit 12): (decreased length) AB + MO5-med12 ZDB-PUB-140926-2
- pdlim7: (absent) WT + MO4-pdlim7 ZDB-PUB-101027-1; (decreased size) WT + MO4-pdlim7 ZDB-PUB-101027-1; (decreased size) WT + MO4-pdlim7 ZDB-PUB-091120-30; 1 more
- chrd: (decreased size) chrd<tm84/tm84> ZDB-PUB-970210-21
- hand2: (quality) hand2<c99/c99> ZDB-PUB-060503-2
- kctd10: (decreased size) kctd10<zf558/zf558> ZDB-PUB-140318-20
- unm_ti205: (morphology) unm_ti205<ti205/ti205> ZDB-PUB-970210-32; (quality) unm_ti205<ti205> ZDB-PUB-060503-2
- smo: (hypoplastic) smo<b641/b641> (AB) ZDB-PUB-010927-3; (aplastic) smo<hi1640Tg> ZDB-PUB-010814-7; (quality) smo<hi1640Tg> ZDB-PUB-060503-2; 2 more
- hhip: (increased size) hhip<tc256d/tc256d> ZDB-PUB-970210-21; (has extra parts of type lepidotrichium) hhip<tc256d/tc256d> ZDB-PUB-970210-21; (increased size) hhip<hu418b/hu418b> ZDB-PUB-050831-3; 3 more
- pax7b: (decreased amount) pax7b<umu4/umu4> ZDB-PUB-210827-6
- fgf24: (decreased size) fgf24<tm127c/tm127c> ZDB-PUB-970210-21; (absent) WT + MO2-fgf24 ZDB-PUB-110901-13; (absent) WT + MO2-fgf24 ZDB-PUB-030702-3; 5 more
- cul4a: (cell population proliferation decreased process quality) TU + MO2-cul4a ZDB-PUB-141003-3; (decreased size) WT + MO1-cul4a ZDB-PUB-100317-2; (absent) TU + MO2-cul4a ZDB-PUB-141003-3; 5 more
- unm_m360: (quality) unm_m360<m360> (AB) ZDB-PUB-060503-2
- wnt2ba (wingless-type MMTV integration site family, member 2Ba): (aplastic) WT + MO2-wnt2ba ZDB-PUB-030115-4
- waslb: (has extra parts of type pectoral fin radial) waslb<dmh22/+> ZDB-PUB-210207-10
- pax7a: (decreased amount) pax7a<umu3/umu3> ZDB-PUB-210827-6
- foxc1a: (decreased mobility) foxc1a<p162/p162> ZDB-PUB-150212-4
- ccdc141: (movement quality) AB + CRISPR2-ccdc141 ZDB-PUB-220331-6; (movement quality) AB + CRISPR1-ccdc141 ZDB-PUB-220331-6
- mtm1: (kinked) mtm1<zf711/zf711> (AB) ZDB-PUB-160823-2
- unm_m483: (quality) unm_m483<m483> (AB) ZDB-PUB-060503-2
- unm_ty22e: (decreased length) unm_ty22e<ty22e/ty22e> ZDB-PUB-970210-30; (decreased size) unm_ty22e<ty22e/ty22e> ZDB-PUB-970210-21
- osr1: (decreased size) WT + MO1-osr1 ZDB-PUB-111205-1; (decreased size) WT + MO2-osr1 ZDB-PUB-111205-1
- kremen1: (hypoplastic) krm<tc227d/tc227d> ZDB-PUB-970210-21; (curved) krm<tc227d/tc227d> ZDB-PUB-970210-21; (quality) krm<tc227d> ZDB-PUB-060503-2; 2 more
- col1a1a: (morphology) col1a1a<sa1748/sa1748> ZDB-PUB-180808-7; (undulate) col1a1a<tt281/tt281> ZDB-PUB-970210-21
- vstm2lb (V-set and transmembrane domain containing 2 like b): (movement quality) AB + CRISPR1-vstm2lb ZDB-PUB-220331-6; (movement quality) AB + MO2-vstm2lb ZDB-PUB-220331-6; (movement quality) AB + CRISPR2-vstm2lb ZDB-PUB-220331-6
- cpsf1: (decreased size) cpsf1<zdfI8a12/zdfI8a12> (AB) ZDB-PUB-110221-22
- parp3: (aplastic) WT + MO1-parp3 ZDB-PUB-110131-18
- unm_m142: (quality) unm_m142<m142> (AB) ZDB-PUB-060503-2
- ezh2: (absent) ezh2<hu5670/hu5670> ZDB-PUB-160506-10
- cog4: (decreased amount) cog4<b1311/+>; cog4<b1312/+> ZDB-PUB-190515-5; (decreased length) cog4<b1311/+>; cog4<b1312/+> ZDB-PUB-190515-5; (clavate) cog4<b1311/+>; cog4<b1312/+> ZDB-PUB-190515-5
- foxl1: (decreased size) WT + MO1-foxl1 ZDB-PUB-061222-15; (aplastic) WT + MO1-foxl1 ZDB-PUB-061222-15
- acvr1l (activin A receptor, type 1 like): (quality) acvr1l<tm110b/tm110b> (TU) ZDB-PUB-060503-2
- stp_m365: (decreased length) stp_m365<m365/m365> (AB) ZDB-PUB-970210-31
- pcxb: (absent) TU + MO1-pcxb ZDB-PUB-170412-6
- rarab: (aplastic) WT + MO1-rarab ZDB-PUB-081022-38; (absent) AB/TU + MO1-rarab ZDB-PUB-110803-10
- unm_t30601: (decreased size) unm_t30601<t30601> (TU) ZDB-PUB-060606-1
- mtc: (morphology) mtc<ta221/ta221> ZDB-PUB-970210-20
- tbx16: (quality) tbx16<m423/m423> (AB) ZDB-PUB-060503-2; (aplastic) tbx16<m423/m423> (AB) ZDB-PUB-970210-6; (quality) tbx16<b104/b104> (AB) ZDB-PUB-060503-2
- unm_ty118a: (decreased size) unm_ty118a<ty118a/ty118a> ZDB-PUB-970210-21; (decreased length) unm_ty118a<ty118a/ty118a> ZDB-PUB-970210-30; (quality) unm_ty118a<ty118a> ZDB-PUB-060503-2
- mafbb: (increased distribution) mafbb<zf3556/+> (AB) ZDB-PUB-210407-42; (increased distribution) mafbb<zf3556/zf3556> (AB) ZDB-PUB-210407-42
- fibinb: (aplastic) WT + MO1-fibinb ZDB-PUB-070122-9; (aplastic) WT + MO2-fibinb ZDB-PUB-070122-9
- lama5: (degenerate) lama5<tk219a/tk219a> ZDB-PUB-970210-21; (edematous) lama5<tk219a/tk219a> ZDB-PUB-970210-21; (structure) lama5<m538/m538> (AB) ZDB-PUB-071009-13; 9 more
- taf1: (shortened) taf1<uu1941/uu1941> (AB) ZDB-PUB-190726-3; (shortened) taf1<uu1931/uu1931> (AB) ZDB-PUB-190726-3
- unm_m203: (quality) unm_m203<m203> (AB) ZDB-PUB-060503-2
- unm_tx239: (decreased length) unm_tx239<tx239/tx239> ZDB-PUB-970210-30; (decreased size) unm_tx239<tx239/tx239> ZDB-PUB-970210-21
- slc43a2a: (decreased length) slc43a2a<dmh26/+> (AB) ZDB-PUB-210918-31
- tut: (hypoplastic) tut<tg30/tg30> ZDB-PUB-970210-21
- pknox1.1: (atrophied) WT + MO1-pknox1.1 ZDB-PUB-040109-2
- elf3: (decreased distribution) AB + MO1-elf3 ZDB-PUB-221118-3; (decreased distribution) AB + MO2-elf3 ZDB-PUB-221118-3
- hyd: (decreased length) hyd<m205/m205> (AB) ZDB-PUB-970210-31; (bent) hyd<m205/m205> (AB) ZDB-PUB-970210-31; (degenerate) hyd<m205/m205> (AB) ZDB-PUB-970210-31
- opa1: (decreased size) AB + MO1-opa1 ZDB-PUB-130408-11
- slc35b2: (absent) slc35b2<to216z/to216z> ZDB-PUB-970210-29
- tcf7: (undulate) WT + MO1-tcf7 ZDB-PUB-071219-1; (decreased size) WT + MO1-tcf7 ZDB-PUB-071219-1
- rab11fip4a: (decreased size) WT + MO1-rab11fip4a ZDB-PUB-060210-4
- osr2: (edematous) WT + MO3-osr2 + MO4-osr2 ZDB-PUB-130825-7; (decreased size) WT + MO2-osr2 ZDB-PUB-111205-1; (decreased size) WT + MO3-osr2 + MO4-osr2 ZDB-PUB-130825-7; 1 more
- mylpfa: (paralysed) mylpfa<oz30/oz30> (AB) ZDB-PUB-200728-9; (immobile) mylpfa<oz30/oz30> (AB) ZDB-PUB-200728-9
- chd7: (hypoplastic) TU + MO3-chd7 ZDB-PUB-130830-6
- zon: (quality) zon<m670> (AB) ZDB-PUB-060503-2; (quality) zon<m163> (AB) ZDB-PUB-060503-2
- smoc1: (BMP signaling pathway decreased magnitude) smoc1<ug104/ug104>; pt509Tg (AB) ZDB-PUB-200403-177; (decreased size) smoc1<ug104/ug104> (AB) ZDB-PUB-200403-177
- fignl1: (atrophied) WT + MO1-fignl1 ZDB-PUB-180315-3
- unm_m399: (quality) unm_m399<m399> (AB) ZDB-PUB-060503-2
- frem2a: (degenerate) frem2a<ta90/ta90> ZDB-PUB-970210-21; (has fewer parts of type lepidotrichium) frem2a<ta90/ta90> ZDB-PUB-970210-21; (edematous) frem2a<ta90/ta90> ZDB-PUB-970210-21
- unm_m565: (quality) unm_m565<m565> (AB) ZDB-PUB-060503-2
- bot: (quality) bot<m663> (AB) ZDB-PUB-060503-2
- erc1b: (decreased length) kim<m533/m533> (AB) ZDB-PUB-970210-31; (quality) kim<m533> (AB) ZDB-PUB-060503-2
- aldh7a1: (shortened) AB/TL + MO2-aldh7a1 ZDB-PUB-140710-9
- med14: (decreased length) med14<s231/s231> ZDB-PUB-150317-4; (decreased length) WT + MO1-med14 ZDB-PUB-150317-4
- unm_m708: (quality) unm_m708<m708> (AB) ZDB-PUB-060503-2
- ugdh (UDP-glucose 6-dehydrogenase): (kinked) ugdh<m151/m151> (AB) ZDB-PUB-970210-31; (decreased length) ugdh<m151/m151> (AB) ZDB-PUB-970210-31; (kinked) ugdh<m310/m310> (AB) ZDB-PUB-970210-31; 1 more
- sec13: (malformed) WT + MO2-sec13 ZDB-PUB-080826-30; (kinked) WT + MO1-sec13 ZDB-PUB-080826-30; (malformed) WT + MO1-sec13 ZDB-PUB-080826-30; 1 more
- cyp26b1: (cartilage element mislocalised) cyp26b1<ti230g/ti230g> ZDB-PUB-111111-5; (malformed) cyp26b1<ti230g/ti230g> ZDB-PUB-081022-35; (decreased length) cyp26b1<ti230g/ti230g> ZDB-PUB-081022-35
- csm: (quality) csm<tr279> ZDB-PUB-060503-2; (morphology) csm<tr279/tr279> ZDB-PUB-970210-34
- fras1: (has fewer parts of type lepidotrichium) fras1<tm95b/tm95b> ZDB-PUB-970210-21; (has fewer parts of type lepidotrichium) fras1<tj16/tj16> ZDB-PUB-970210-21; (degenerate) fras1<tm95b/tm95b> ZDB-PUB-970210-21; 9 more
- lmo4la: (morphology) WT + MO2-lmo4a + MO3-lmo4a ZDB-PUB-070820-2
- disc1: (malformed) WT + MO1-disc1 ZDB-PUB-081114-9
- apa: (decreased length) apa<m364/m364> (AB) ZDB-PUB-970210-31
- unm_t30629: (decreased size) unm_t30629<t30629> (TU) ZDB-PUB-060606-1
- zhi: (decreased length) zhi<m315/m315> (AB) ZDB-PUB-970210-31
- capzb: (stubby) capzb<hi1858bTg/hi1858bTg> ZDB-PUB-040708-1
- unm_tm136: (quality) unm_tm136<tm136> ZDB-PUB-060503-2
- smarcc1a: (absent) smarcc1a<sk29/sk29> ZDB-PUB-230422-49; (absent) WT + MO4-smarcc1a + MO5-smarcc1a ZDB-PUB-230422-49
- tmem260: (decreased length) WT + MO1-tmem260 ZDB-PUB-170321-3
- eda: (endochondral bone size) eda<dt1261/dt1261> (TL) ZDB-PUB-081008-12
- hdac1: (aplastic) WT + MO1-hdac1 ZDB-PUB-070827-25; (decreased size) hdac1<hi1618Tg/hi1618Tg> ZDB-PUB-040708-1; (quality) hdac1<hi1618Tg> ZDB-PUB-060503-2; 4 more
- extl3: (distal region degenerate) extl3<te242/te242> ZDB-PUB-970210-21; (decreased length) extl3<te242/te242> ZDB-PUB-970210-21; (quality) extl3<tm70g/tm70g> ZDB-PUB-060503-2; 40 more
- mpc2b: (absent) TU + MO1-mpc2b ZDB-PUB-170412-6
- ep300a: (aplastic/hypoplastic) gib1002Tg + MO4-ep300a ZDB-PUB-180208-2; (decreased amount) TU + MO4-ep300a ZDB-PUB-180208-2
- perp (p53 apoptosis effector related to pmp22): (decreased length) WT + MO1-perp ZDB-PUB-041108-3; (malformed) WT + MO1-perp ZDB-PUB-041108-3; (apoptotic) WT + MO1-perp ZDB-PUB-041108-3
- unm_m738: (quality) unm_m738<m738> (AB) ZDB-PUB-060503-2
- jaw: (quality) jaw<cm14> ZDB-PUB-060503-2
- cyp26a1: (morphology) cyp26a1<rw716/rw716> ZDB-PUB-110803-10
- unm_au21: (absent) unm_au21<au21/au21> ZDB-PUB-121130-16
- lof: (increased length) lof<dt2/+> ZDB-PUB-970210-21; (increased length) lof<dt2/+> ZDB-PUB-210918-31; (increased amount) lof<dt2/+> ZDB-PUB-210918-31; 1 more
- chaf1b: (decreased size) chaf1b<t24412/t24412> (TU) ZDB-PUB-071227-18; (decreased size) TU + MO2-chaf1b ZDB-PUB-071227-18; (decreased size) TU + MO1-chaf1b ZDB-PUB-071227-18
- lef1: (absent) lef1<u767/u767> ZDB-PUB-111007-2
- esco2: (cell condensed) WT + MO1-esco2 ZDB-PUB-110609-59; (deformed) WT + MO1-esco2 ZDB-PUB-110609-59; (decreased length) WT + MO1-esco2 ZDB-PUB-110609-59; 1 more
- brk: (quality) brk<m452> (AB) ZDB-PUB-060503-2
- unm_t30926: (degenerate) unm_t30926<t30926> (TU) ZDB-PUB-060606-1
- unm_t30867: (absent) unm_t30867<t30867> (TU) ZDB-PUB-060606-1
- gdf5: (bone element mislocalised) gdf5<uu3703/uu3703> (AB) ZDB-PUB-210710-11
- dad: (quality) dad<m549> (AB) ZDB-PUB-060503-2
- bhlha9 (basic helix-loop-helix family, member a9): (truncated) AB + MO1-bhlha9 ZDB-PUB-120105-4
- ndst1a (N-deacetylase/N-sulfotransferase (heparan glucosaminyl) 1a): (decreased length) WT + MO1-ndst1a + MO4-tp53 ZDB-PUB-150315-6; (decreased length) WT + MO2-ndst1a + MO4-tp53 ZDB-PUB-150315-6
- unm_m105: (quality) unm_m105<m105> (AB) ZDB-PUB-060503-2
- vav2: (decreased size) vav2<ty127/+> ZDB-PUB-970108-4; (has extra parts of type pectoral fin radial) vav2<ty127/+> ZDB-PUB-210207-10; (hypoplastic) vav2<ty127/+> ZDB-PUB-970210-21; 1 more
- lrp4: (increased amount) AB + MO1-lrp4 ZDB-PUB-181018-5; (blistered) li1Tg + MO1-lrp4 ZDB-PUB-181018-5; (decreased amount) AB + MO1-lrp4 ZDB-PUB-181018-5; 1 more
- csnk1a1: (stubby) csnk1a1<hi1002Tg/hi1002Tg> ZDB-PUB-040708-1; (stubby) csnk1a1<hi2069Tg/hi2069Tg> ZDB-PUB-060616-39; (shape) csnk1a1<hi1002Tg/hi1002Tg> ZDB-PUB-020521-9; 1 more
- ham: (decreased size) ham<to16/to16> ZDB-PUB-970210-21; (decreased size) ham<te296c/te296c> ZDB-PUB-970210-21; (decreased size) ham<to16/to16> ZDB-PUB-970210-30; 1 more
- ptch1: (undulate) ptch1<tj222/tj222> ZDB-PUB-970210-21; (increased size) ptch1<tj222/tj222> ZDB-PUB-970210-21; (increased size) ptch1<tj222/+>; ptch1<tq236/+> ZDB-PUB-970210-21; 2 more
- uxs1: (decreased size) uxs1<w60/w60> ZDB-PUB-100317-28
- med10: (physical object quality) WT + MO1-med10 ZDB-PUB-070122-23; (physical object quality) WT + MO2-med10 ZDB-PUB-070122-23
- unm_dhi862: (increased length) unm_dhi862<dhi862Tg/+> ZDB-PUB-991102-1
- creb3l2: (decreased length) creb3l2<m662/m662> (AB) ZDB-PUB-970210-31
- crbn: (malformed) WT + MO1-crbn ZDB-PUB-100317-2; (decreased size) WT + MO1-crbn ZDB-PUB-100317-2
- b3galt6: (cartilage development delayed) b3galt6<cmg20/cmg20> ZDB-PUB-201229-37; (dorsal orientation) b3galt6<cmg20/cmg20> ZDB-PUB-201229-37
- zc4h2 (zinc finger, C4H2 domain containing): (movement quality) zc4h2<ck035a/ck035a> ZDB-PUB-150610-4; (uncoordinated) zc4h2<ck035a/ck035a> ZDB-PUB-150610-4
- rtn4b: (aplastic/hypoplastic) t10Tg + MO2-rtn4b ZDB-PUB-140513-98
- jag2b: (actin filament mislocalised) WT + MO1-jag2b ZDB-PUB-130712-18
- tp63: (apoptotic process increased occurrence) WT + MO11-tp63 ZDB-PUB-191011-5; (morphology) WT + MO11-tp63 ZDB-PUB-191011-5; (decreased amount) WT + MO6-tp63 + MO8-tp63 ZDB-PUB-191011-5; 2 more
- unm_ti236: (decreased length) unm_ti236<ti236/ti236> ZDB-PUB-970210-30
- camk2b2: (decreased length) WT + MO2-camk2b2 ZDB-PUB-090407-19
- eif2ak3: (decreased length) pek<td14/td14> ZDB-PUB-970210-30; (decreased size) pek<td14/td14> ZDB-PUB-970210-21
- dul: (decreased length) dul<th34/th34> ZDB-PUB-970210-29; (quality) dul<th34> ZDB-PUB-060503-2
- itga3b: (degenerate) itga3b<tj2b/tj2b> ZDB-PUB-970210-21; (has fewer parts of type lepidotrichium) itga3b<tj2b/tj2b> ZDB-PUB-970210-21
- disp1: (decreased size) disp1<tf18b/tf18b> ZDB-PUB-970210-21; (morphology) disp1<th6/th6> ZDB-PUB-970210-13; (decreased size) disp1<ty60/ty60> ZDB-PUB-970210-21; 5 more
- masp1: (aplastic) AB + MO4-masp1 ZDB-PUB-170305-1
- ppox: (quality) ppo<cm21> ZDB-PUB-060503-2
- rix: (decreased length) rix<m526/m526> (AB) ZDB-PUB-970210-31
- tbx5b: (decreased size) WT + MO1-tbx5b ZDB-PUB-130312-12; (immature) WT + MO1-tbx5b ZDB-PUB-140513-92; (shape) tbx5b<ch3/ch3> (AB) ZDB-PUB-181212-15; 4 more
- sto: (necrotic) sto<td11/td11> ZDB-PUB-970210-21; (degenerate) sto<td11/td11> ZDB-PUB-970210-21; (epithelium degenerate) sto<td11/td11> ZDB-PUB-970210-21; 1 more
- fgf10a: (absent) fgf10a<tbvbo/tbvbo>; sqet332Et ZDB-PUB-110921-30; (aplastic) AB + MO3-fgf10a ZDB-PUB-080630-20
- ids: (increased amount) WT + MO1-ids ZDB-PUB-190223-15
- cpsf4: (quality) cpsf4<hi1Tg> (AB) ZDB-PUB-060503-2; (decreased size) cpsf4<hi1Tg/hi1Tg> ZDB-PUB-961219-19
- hmx4 (H6 family homeobox 4): (absent) AB + MO1-hmx4 + MO2-hmx4 + MO4-tp53 ZDB-PUB-110519-31
- hen: (decreased length) hen<tq251f/tq251f> ZDB-PUB-970210-30; (decreased size) hen<tq251f/tq251f> ZDB-PUB-970210-21; (decreased size) hen<tu248/tu248> ZDB-PUB-970210-21; 4 more
- unm_m756: (quality) unm_m756<m756> (AB) ZDB-PUB-060503-2
- uba2: (decreased length) uba2<nni101/nni101> (AB/TL) ZDB-PUB-210528-4; (oblique orientation) uba2<nni101/nni101> (AB/TL) ZDB-PUB-210528-4
- sar1b: (kinked) AB + MO1-sar1b ZDB-PUB-150107-8
- stn: (decreased length) stn<m617/m617> (AB) ZDB-PUB-970210-31
- pbx4: (aplastic) pbx4<hi933Tg/hi933Tg> ZDB-PUB-040708-1; (absent) pbx4<b557/b557> (AB) ZDB-PUB-160116-5; (quality) pbx4<b557/b557> ZDB-PUB-060503-2; 2 more
- unm_m658: (quality) unm_m658<m658> (AB) ZDB-PUB-060503-2
- unm_m110: (quality) unm_m110<m110> (AB) ZDB-PUB-060503-2
- pos: (decreased length) pos<m485/m485> (AB) ZDB-PUB-970210-31; (kinked) pos<m485/m485> (AB) ZDB-PUB-970210-31
- mko: (deformed) mko<jj108/jj108> (AB) ZDB-PUB-070629-12
- rdy: (quality) rdy<m529> (AB) ZDB-PUB-060503-2
- atp6v0ca: (quality) atp6v0ca<hi1207Tg> ZDB-PUB-060503-2; (ruffled) atp6v0ca<hi1207Tg/hi1207Tg> ZDB-PUB-020521-9

Further genes annotated to more specific terms (36):
- aqp1a.1 (aquaporin 1 (Colton blood group) a, tandem duplicate 1)
- b3gat3 (beta-1,3-glucuronyltransferase 3 (glucuronosyltransferase I))
- bbs7 (Bardet-Biedl syndrome 7)
- bmp10 (bone morphogenetic protein 10)
- cfdp1 (chromatin remodeling protein CFDP1)
- chsy1 (chondroitin sulfate synthase 1)
- ctcf (CCCTC-binding factor (zinc finger protein))
- cxcl12a (C-X-C motif chemokine ligand 12a)
- edn1 (endothelin 1)
- enpp1 (ectonucleotide pyrophosphatase/phosphodiesterase 1)
- evx1 (even-skipped homeobox 1)
- fgf20a (fibroblast growth factor 20a)
- fgf8a (fibroblast growth factor 8a)
- fosab (Fos proto-oncogene, AP-1 transcription factor subunit b)
- gnptab (N-acetylglucosamine-1-phosphate transferase subunits alpha and beta)
- hes4 (hes family bHLH transcription factor 4)
- hoxa13a (homeobox A13a)
- hoxa13b (homeobox A13b)
- hspa12b (heat shock protein family A (Hsp70) member 12B)
- isl1a (ISL LIM homeobox 1a)
- kat2a (lysine acetyltransferase 2A)
- kat2b (lysine acetyltransferase 2B)
- llgl2 (LLGL scribble cell polarity complex component 2)
- meox1 (mesenchyme homeobox 1)
- nrg2a (neuregulin 2a)
- ostn (osteocrin)
- panx3 (pannexin 3)
- pax3b (paired box 3b)
- slc10a7 (solute carrier family 10 member 7)
- sox9b (SRY-box transcription factor 9b)
- sp7 (Sp7 transcription factor)
- stat3 (signal transducer and activator of transcription 3 (acute-phase response factor))
- sumf1 (sulfatase modifying factor 1)
- tgfb3 (transforming growth factor, beta 3)
- unc45b (unc-45 myosin chaperone B)
- unm_t30292
